Organism: Xenopus laevis
Source: Alliance of Genome Resources disease annotations
Evidence codes: IEA electronic annotation

Associated genes (2):
- pstpip1.L (proline-serine-threonine phosphatase interacting protein 1 L homeolog): implicated via orthology, IEA based on PSTPIP1 (Hsa)
- pstpip1.S (proline-serine-threonine phosphatase interacting protein 1 S homeolog): implicated via orthology, IEA based on PSTPIP1 (Hsa)

Disease: PAPA syndrome
A syndrome that is characterized by pyoderma gangrenosum, pyogenic arthritis, acne and suppurative hidradenitis and heterozygous mutation in the PSTPIP1 gene on chromosome 15q24.
Identifier: DOID:0080519
Synonyms: familial recurrent arthritis; FRA; PAPAS; PYOGENIC ARTHRITIS-PYODERMA GANGRENOSUM-ACNE SYNDROME; pyogenic arthritis, pyoderma gangrenosum, and acne; pyogenic arthritis, pyoderma gangrenosum, and severe cystic acne
Parent terms: is a autosomal dominant disease; is a syndrome; is a acne; is a septic arthritis; is a pyoderma gangrenosum
